Organism: Homo sapiens
Source: Enrichr library Rummagene transcription factors
Set type: gene sets mined from supplementary tables of open-access papers
Resource: https://rummagene.com/

Genes (171):
ABI2, ACVR1B, ACVRL1, ADD1, ADORA2B, AIFM2, AMFR, AMOT, ANLN, APBB1, APOM, APPL1, ARL2, AURKA, BARD1, BICD1, BIRC5, BNIP3, BTG2, BTG3, BUB1, BUB1B, BUB3, CAT, CAV1,
CAV2, CCDC88A, CCNA2, CCND2, CDC20, CDC25B, CDC25C, CDC27, CDC42, CDCA8, CDKN2D, CDKN3, CENPE, CENPF, CEP135, CEP250, CIT, CKAP5, CKS1B, CKS2, CLASP1, CNOT12, CSNK1D, CSNK1E, CTU1,
CYP27B1, DCTN1, DDX11, DDX11L8, DDX12P, DERL2, DLGAP5, DNMT1, DOCK7, DTYMK, DUSP11, EIF3A, EIF4G2, ERCC1, ERCC3, ESPL1, ETS1, FANCC, FANCG, FAS, FASTKD4, FLNA, FMN2, FOXM1, GJC1,
GNMT, GPS2, GTSE1, H1-4, H2AX, HJURP, HNRNPUL1, HPRT1, INCENP, INTS5, IRS1, JADE1, KIF11, KIF15, KIF23, KIF2C, KIFC1, KNL1, KPNA2, KRT19, LLGL1, MAD2L2, MAP3K13, MAP3K2, MICA,
MICB, MIS12, MPHOSPH9, MSH5, NCAPD2, NCAPG, NCAPH, NCK1, NDC80, NEK2, NHERF1, NPM2, NUF2, NUSAP1, OGG1, PDCD4, PIF1, PIN1, PLK1, PPM1G, PPP2R3B, PRC1, PRLR, PRPF8, PSRC1,
PTK2B, PYM1, RACGAP1, RAD51AP1, RAD54L, RNASEH2A, RPL35A, RRM2, SESN1, SH3BGR, SH3BP4, SHMT1, SIRT1, SKA2, SMARCAL1, SMC2, SMC3, SMC4, SMG6, SMNDC1, SNRNP200, SOAT1, SPAG5, STMN1, SYK,
TENT4A, TGFB2, TGFB3, TNFSF13, TOP2A, TPTEP2-CSNK1E, TPX2, TRIAP1, TSPYL2, TTF2, TTK, TUBG1, TYMS, UBE2C, USP22, VDR, XPC, XRCC5, ZFP36, ZWILCH, ZWINT

Set: PMC3189923-pone.0025991.s001.xlsx-CENPA-Unnamed 1 CENPA
Study: PMC3189923
